Organism: Homo sapiens
Source: Harmonizome dataset TISSUES Text-mining Tissue Protein Expression Evidence Scores
Set type: tissue
Association: protein-tissue associations from automated text-mining of biomedical literature
Measurement: association by text-mining

Genes (38):
- HOOK1 (hook microtubule tethering protein 1)
- FBXL20 (F-box and leucine rich repeat protein 20)
- CKLF (chemokine like factor)
- MRS2 (magnesium transporter MRS2)
- GAMT (guanidinoacetate N-methyltransferase)
- GATM (glycine amidinotransferase)
- PGLYRP1 (peptidoglycan recognition protein 1)
- ADCY9 (adenylate cyclase 9)
- HAS3 (hyaluronan synthase 3)
- PAX2 (paired box 2)
- SIX1 (SIX homeobox 1)
- CYLD (CYLD lysine 63 deubiquitinase)
- ALPG (alkaline phosphatase, germ cell)
- ALPL (alkaline phosphatase, biomineralization associated)
- ALPP (alkaline phosphatase, placental)
- HAS2 (hyaluronan synthase 2)
- CPB1 (carboxypeptidase B1)
- PAX8 (paired box 8)
- HAS1 (hyaluronan synthase 1)
- SPG7 (SPG7 matrix AAA peptidase subunit, paraplegin)
- NOTCH2NLA (notch 2 N-terminal like A)
- NOTCH2 (notch receptor 2)
- GLUL (glutamate-ammonia ligase)
- HSP90B1 (heat shock protein 90 beta family member 1)
- WNT1 (Wnt family member 1)
- PAX3 (paired box 3)
- PRRC2A (proline rich coiled-coil 2A)
- SMAD7 (SMAD family member 7)
- AGER (advanced glycosylation end-product specific receptor)
- MLX (MAX dimerization protein MLX)
- HMGA2 (high mobility group AT-hook 2)
- KRT18 (keratin 18)
- TUBA1A (tubulin alpha 1a)
- PTGS1 (prostaglandin-endoperoxide synthase 1)
- EIF2AK3 (eukaryotic translation initiation factor 2 alpha kinase 3)
- SMAD3 (SMAD family member 3)
- ADCYAP1 (adenylate cyclase activating polypeptide 1)
- BAX (BCL2 associated X, apoptosis regulator)

Gene set: nephridium
A tubular glandular excretory organ characteristic of various invertebrates. (BRENDA Tissue and Enzyme Source Ontology, BTO_0000923)
